establishment of melanosome localization
Rattus norvegicus, Gene Ontology annotations

The directed movement of a melanosome to a specific location.

Identifier: GO:0032401
Synonyms: establishment of melanosome localisation
Parent terms: is a establishment of pigment granule localization; part of melanosome localization
Child terms with annotated genes: melanosome transport (15)
Aspect: biological process
Evidence codes: IEA electronic annotation; ISO sequence orthology

Genes annotated directly (1):
- Rab17 (RAB17, member RAS oncogene family): involved in, IEA; ISO

Further genes annotated to more specific terms (14):
Asip, Bloc1s3, Bloc1s5, Bloc1s6, Dctn1, Dctn2, Gpr143, Map2k1, Mreg, Myo5a, Rab11a, Rab11b, Rab1a, Rab27a
